Disease: hyperphosphatasia with impaired intellectual development syndrome 3
Species: Rattus norvegicus
Database: Rat Genome Database disease ontology annotations
Description: A hyperphosphatasia with impaired intellectual development syndrome that has material basis in homozygous or compound heterozygous mutation in the PGAP2 gene on chromosome 11p15.
Identifier: DOID:0070435
Synonyms: GLYCOSYLPHOSPHATIDYLINOSITOL BIOSYNTHESIS DEFECT 8; GPIBD8; HPMRS3; HYPERPHOSPHATASIA WITH INTELLECTUAL DISABILITY SYNDROME 3; Hyperphosphatasia with Mental Retardation Syndrome 3; MENTAL RETARDATION, AUTOSOMAL RECESSIVE 17
Parent terms: is a hyperphosphatasia with impaired intellectual development syndrome
Evidence codes: ISO sequence orthology

Genes annotated directly (1):
- Pgap2 (post-GPI attachment to proteins 2): ISO from OMIM; ISO from ClinVar PMID:23561847
